Organism: Mus musculus
Source: miEAA, GO Annotations indirect mature

microRNAs (7):
mmu-miR-155-5p, mmu-miR-149-5p, mmu-miR-1903, mmu-miR-375-3p, mmu-miR-199a-5p, mmu-miR-129-5p, mmu-miR-15a-5p

microRNA set: negative regulation of phosphatidate phosphatase activity (GO:1903741)
